Organism: Saccharomyces cerevisiae S288C
Source: Gene Ontology annotations
Aspect: cellular component
Evidence codes: IBA biological aspect of ancestor; IPI physical interaction

Genes annotated directly (2):
- RNA14: part of, IPI with PCF11, RNA15, CLP1 PMID:11344258; IBA
- RNA15 (Rna15p): part of, IPI with PCF11, RNA14, CLP1 PMID:11344258

GO term: mRNA cleavage stimulating factor complex
A protein complex required for mRNA cleavage but not for poly(A) addition.
Identifier: GO:0005848
Parent terms: is a mRNA cleavage factor complex
